AAAS (Homo sapiens): relations recorded in curated interaction databases

AAAS interacts with ABHD14A (BioGRID) [PMID 33961781]; AKAP1 (BioGRID) [PMID 34079125]; ALK (IntAct/BioGRID) [PMID 35384245]; ANLN (BioGRID) [PMID 31586073]; AR (BioGRID) [PMID 32814769]; ATG2A (IntAct) [PMID 31412244]; ATG9A (BioGRID) [PMID 34369648]; BCAP31 (BioGRID) [PMID 34079125]; BIRC3 (BioGRID) [PMID 30948266]; BRCA1 (BioGRID) [PMID 26831064]; CA6 (BioGRID) [PMID 33961781]; CANX (IntAct/BioGRID) [PMID 29568061]; CCNF (BioGRID) [PMID 36114006]; CDC42 (BioGRID) [PMID 31871319]; CFTR (IntAct) [PMID 36012204]; CHMP4C (BioGRID) [PMID 31586073]; CIAO2A (BioGRID) [PMID 33961781]; CIB2 (BioGRID) [PMID 33961781]; CIT (BioGRID) [PMID 31586073]; CLEC16A (BioGRID) [PMID 36538041]; CLEC4E (BioGRID) [PMID 34709727]; CLPP (BioGRID) [PMID 32628020]; COPS5 (BioGRID) [PMID 31950832]; CRELD1 (BioGRID) [PMID 33961781]; CTDNEP1 (IntAct/BioGRID) [PMID 27880917].
AAAS interacts with CUL7 (BioGRID) [PMID 24711643]; DERL1 (BioGRID) [PMID 34079125]; DUSP6 (BioGRID) [PMID 28675297]; DUSP7 (BioGRID) [PMID 28675297]; ECT2 (BioGRID) [PMID 31586073]; EFNB2 (BioGRID) [PMID 26186194]; EGFR (BioGRID) [PMID 24797263]; EMD (BioGRID) [PMID 34079125]; EMP3 (BioGRID) [PMID 33961781]; EPHA8 (IntAct/BioGRID) [PMID 35384245]; EZH2 (BioGRID) [PMID 27634302]; FKBP8 (BioGRID) [PMID 32877691]; G3BP1 (IntAct) [PMID 34901782]; G3BP2 (IntAct) [PMID 34901782]; GJD3 (BioGRID) [PMID 34079125]; GNAI3 (BioGRID) [PMID 26186194]; H4C1 (BioGRID) [PMID 30804502]; H4C11 (BioGRID) [PMID 30804502]; H4C12 (BioGRID) [PMID 30804502]; H4C13 (BioGRID) [PMID 30804502]; H4C14 (BioGRID) [PMID 30804502]; H4C15 (BioGRID) [PMID 30804502]; H4C16 (BioGRID) [PMID 30804502]; H4C2 (BioGRID) [PMID 30804502]; H4C3 (BioGRID) [PMID 30804502].
AAAS interacts with H4C4 (BioGRID) [PMID 30804502]; H4C5 (BioGRID) [PMID 30804502]; H4C6 (BioGRID) [PMID 30804502]; H4C8 (BioGRID) [PMID 30804502]; H4C9 (BioGRID) [PMID 30804502]; HRAS (IntAct/BioGRID) [PMID 30194290]; HSCB (IntAct/BioGRID) [PMID 28380382]; HSD17B11 (BioGRID) [PMID 34079125]; HSD3B7 (BioGRID) [PMID 34079125]; HSPA1A (BioGRID) [PMID 32687490]; HSPA1B (BioGRID) [PMID 32687490]; HSPA7 (BioGRID) [PMID 32687490]; IFI16 (BioGRID) [PMID 25693804]; IGF1R (IntAct/BioGRID) [PMID 35384245]; INSR (IntAct/BioGRID) [PMID 35384245]; ISG15 (BioGRID) [PMID 16009940]; JTB (BioGRID) [PMID 33961781]; KIF20A (BioGRID) [PMID 31586073]; KPNB1 (IntAct/BioGRID) [PMID 26496610]; KRAS (IntAct/BioGRID) [PMID 30194290]; LAMP3 (BioGRID) [PMID 34079125]; LGALS9 (BioGRID) [PMID 31995728]; LMBR1L (BioGRID) [PMID 31073040]; LORICRIN (BioGRID) [PMID 33961781]; LYPD3 (BioGRID) [PMID 26186194].
AAAS interacts with MAPK6 (IntAct/BioGRID) [PMID 26972000]; MAPT (BioGRID) [PMID 36634849]; MARCKS (BioGRID) [PMID 34079125]; MDFI (BioGRID) [PMID 33961781]; MTCH2 (BioGRID) [PMID 32877691]; MUSK (IntAct/BioGRID) [PMID 35384245]; MYC (BioGRID) [PMID 29467282]; NDC1 (BioGRID) [PMID 33961781]; NR3C1 (BioGRID) [PMID 31182584]; NRAS (IntAct/BioGRID) [PMID 30194290]; NRP1 (BioGRID) [PMID 34709727]; NT5C (BioGRID) [PMID 33961781]; NTRK1 (BioGRID) [PMID 25921289]; NTRK3 (IntAct/BioGRID) [PMID 35384245]; NUDC (IntAct) [PMID 25036637]; NUDCD3 (IntAct) [PMID 25036637]; NUP107 (IntAct/BioGRID) [PMID 26496610]; NUP133 (IntAct) [PMID 27194810]; NUP153 (IntAct/BioGRID) [PMID 26496610]; NUP155 (BioGRID) [PMID 34079125]; NUP35 (BioGRID) [PMID 32344865, 33961781]; OBSL1 (BioGRID) [PMID 24711643]; OPALIN (BioGRID) [PMID 33961781]; OTULINL (BioGRID) [PMID 31056421]; PANX1 (BioGRID) [PMID 34079125].
AAAS interacts with PIGH (BioGRID) [PMID 33961781]; PLD6 (BioGRID) [PMID 35007762]; PLEKHA4 (BioGRID) [PMID 31091453]; PLEKHG7 (BioGRID) [PMID 33961781]; POPDC2 (BioGRID) [PMID 26186194]; PRKN (BioGRID) [PMID 35256949, 35509820]; PTPN1 (BioGRID) [PMID 32877691]; RAB7A (BioGRID) [PMID 34432599]; RAC1 (BioGRID) [PMID 31871319]; RAC2 (BioGRID) [PMID 31871319]; RAC3 (BioGRID) [PMID 31871319]; RB1CC1 (BioGRID) [PMID 34226595]; REEP5 (BioGRID) [PMID 34079125]; REL (IntAct/BioGRID) [PMID 21988832]; RHBDD1 (BioGRID) [PMID 36857408]; RHOA (BioGRID) [PMID 31871319]; RHOB (BioGRID) [PMID 31871319]; RHOC (BioGRID) [PMID 31871319]; RHOD (BioGRID) [PMID 31871319]; RHOF (BioGRID) [PMID 31871319]; RHOG (BioGRID) [PMID 31871319]; RHOH (BioGRID) [PMID 31871319]; RHOJ (BioGRID) [PMID 31871319]; RHOQ (BioGRID) [PMID 31871319]; RHOT2 (BioGRID) [PMID 32877691].
AAAS interacts with RHOU (BioGRID) [PMID 31871319]; RHOV (BioGRID) [PMID 31871319]; RND2 (BioGRID) [PMID 31871319]; RNF4 (BioGRID) [PMID 29180619]; RPN1 (BioGRID) [PMID 34079125]; RPN2 (BioGRID) [PMID 34079125]; SCAP (BioGRID) [PMID 33961781]; SEC61B (BioGRID) [PMID 32788342, 34079125]; SEC62 (BioGRID) [PMID 34079125]; SEH1L (IntAct/BioGRID) [PMID 26496610]; SIRT6 (BioGRID) [PMID 34244565]; SKA3 (BioGRID) [PMID 33106477]; SLC16A11 (IntAct) [PMID 28666119]; SLC25A46 (BioGRID) [PMID 32877691]; SLC39A4 (BioGRID) [PMID 26186194]; SNX27 (BioGRID) [PMID 34315543]; SSR1 (BioGRID) [PMID 34079125]; ST7 (BioGRID) [PMID 29395067]; SYNE3 (BioGRID) [PMID 34079125]; TCTN2 (IntAct/BioGRID) [PMID 26638075]; TCTN3 (IntAct/BioGRID) [PMID 26638075]; TGFBR2 (BioGRID) [PMID 28443643]; TMEM9 (BioGRID) [PMID 33961781]; TMPRSS11B (BioGRID) [PMID 34709727]; TMPRSS2 (BioGRID) [PMID 34709727].
AAAS interacts with TMPRSS4 (BioGRID) [PMID 34709727]; TMT1A (BioGRID) [PMID 34079125]; TRIM28 (BioGRID) [PMID 29955894]; TRIM67 (BioGRID) [PMID 36215168]; UBE2A (BioGRID) [PMID 28031328]; UBE2I (IntAct/BioGRID) [PMID 26496610]; UBXN6 (BioGRID) [PMID 33961781]; UNC93B1 (IntAct/BioGRID) [PMID 30833792]; USP11 (BioGRID) [PMID 33567341]; UVSSA (BioGRID) [PMID 32355176]; XPO1 (BioGRID) [PMID 26673895].
AAAS is in a complex with AHCTF1 (IntAct) [PMID 12791264, 14681455, 23090414, 24315095, 26416747, 27016207 and 3 more]; GLE1 (IntAct) [PMID 12791264, 14681455, 23090414, 24315095, 26416747, 27016207 and 3 more]; NDC1 (IntAct) [PMID 12791264, 14681455, 23090414, 24315095, 26416747, 27016207 and 3 more]; NUP107 (IntAct) [PMID 12791264, 14681455, 23090414, 24315095, 26416747, 27016207 and 3 more]; NUP133 (IntAct) [PMID 12791264, 14681455, 23090414, 24315095, 26416747, 27016207 and 3 more]; NUP153 (IntAct) [PMID 12791264, 14681455, 23090414, 24315095, 26416747, 27016207 and 3 more]; NUP155 (IntAct) [PMID 12791264, 14681455, 23090414, 24315095, 26416747, 27016207 and 3 more]; NUP160 (IntAct) [PMID 12791264, 14681455, 23090414, 24315095, 26416747, 27016207 and 3 more]; NUP188 (IntAct) [PMID 12791264, 14681455, 23090414, 24315095, 26416747, 27016207 and 3 more]; NUP205 (IntAct) [PMID 12791264, 14681455, 23090414, 24315095, 26416747, 27016207 and 3 more]; NUP210 (IntAct) [PMID 12791264, 14681455, 23090414, 24315095, 26416747, 27016207 and 3 more]; NUP214 (IntAct) [PMID 12791264, 14681455, 23090414, 24315095, 26416747, 27016207 and 3 more]; NUP35 (IntAct) [PMID 12791264, 14681455, 23090414, 24315095, 26416747, 27016207 and 3 more]; NUP37 (IntAct) [PMID 12791264, 14681455, 23090414, 24315095, 26416747, 27016207 and 3 more]; NUP42 (IntAct) [PMID 12791264, 14681455, 23090414, 24315095, 26416747, 27016207 and 3 more]; NUP43 (IntAct) [PMID 12791264, 14681455, 23090414, 24315095, 26416747, 27016207 and 3 more]; NUP50 (IntAct) [PMID 12791264, 14681455, 23090414, 24315095, 26416747, 27016207 and 3 more]; NUP54 (IntAct) [PMID 12791264, 14681455, 23090414, 24315095, 26416747, 27016207 and 3 more]; NUP58 (IntAct) [PMID 12791264, 14681455, 23090414, 24315095, 26416747, 27016207 and 3 more]; NUP62 (IntAct) [PMID 12791264, 14681455, 23090414, 24315095, 26416747, 27016207 and 3 more]; NUP85 (IntAct) [PMID 12791264, 14681455, 23090414, 24315095, 26416747, 27016207 and 3 more]; NUP88 (IntAct) [PMID 12791264, 14681455, 23090414, 24315095, 26416747, 27016207 and 3 more]; NUP93 (IntAct) [PMID 12791264, 14681455, 23090414, 24315095, 26416747, 27016207 and 3 more]; POM121 (IntAct) [PMID 12791264, 14681455, 23090414, 24315095, 26416747, 27016207 and 3 more]; RAE1 (IntAct) [PMID 12791264, 14681455, 23090414, 24315095, 26416747, 27016207 and 3 more].
AAAS is in a complex with RANBP2 (IntAct) [PMID 12791264, 14681455, 23090414, 24315095, 26416747, 27016207 and 3 more]; SEC13 (IntAct) [PMID 12791264, 14681455, 23090414, 24315095, 26416747, 27016207 and 3 more]; SEH1L (IntAct) [PMID 12791264, 14681455, 23090414, 24315095, 26416747, 27016207 and 3 more]; TPR (IntAct) [PMID 12791264, 14681455, 23090414, 24315095, 26416747, 27016207 and 3 more].